Organism: Mus musculus
Source: miEAA, miRBase Seed family mature

microRNAs (1):
mmu-miR-146b-3p

microRNA set: CCCUAGG
